microRNA set: DNA endoreduplication
Species: Homo sapiens
Database: miEAA, miRPathDB GO Biological process mature

microRNAs (5):
- hsa-miR-182-5p
- hsa-miR-1911-5p
- hsa-miR-92a-1-5p
- hsa-miR-99a-3p
- hsa-miR-99b-3p
